increased level of hydrogen peroxide-induced proteins during vegetative growth
Schizosaccharomyces pombe, PomBase single-locus phenotype annotations

A cell phenotype observed in the vegetative growth phase of the life cycle in which the amount of protein encoded by genes normally induced by exposure to hydrogen peroxide measured in a cell is higher than normal.

Identifier: FYPO:0002011
Synonyms: increased level of H2O2-induced proteins during vegetative growth; increased level of proteins expressed during cellular response to hydrogen peroxide during vegetative growth; increased level of proteins induced by hydrogen peroxide during vegetative growth; increased protein level of genes (normally) induced during H2O2 stress during vegetative growth
Parent terms: is a increased protein level during vegetative growth

Genes whose perturbation gives this phenotype (1):
- fxn1 (frataxin): fxn1delta (deletion, Other) PMID:23115244
